Gene set: Protein Serine/Threonine Phosphatase Activity (GO:0004722)
Species: Homo sapiens
Database: Enrichr library GO Molecular Function 2026
Set type: genes annotated to a Gene Ontology molecular function
Resource: http://www.geneontology.org/

Genes (71):
- MYH3 (myosin heavy chain 3)
- PPM1K (protein phosphatase, Mg2+/Mn2+ dependent 1K)
- CDC14C (cell division cycle 14C)
- LCK (LCK proto-oncogene, Src family tyrosine kinase)
- MTMR3 (myotubularin related protein 3)
- CTDNEP1 (CTD nuclear envelope phosphatase 1)
- PPM1E (protein phosphatase, Mg2+/Mn2+ dependent 1E)
- SSU72L4 (SSU72 like 4)
- MTMR14 (myotubularin related protein 14)
- CDC14B (cell division cycle 14B)
- DUSP4 (dual specificity phosphatase 4)
- TIMM50 (translocase of inner mitochondrial membrane 50)
- MTMR4 (myotubularin related protein 4)
- CTDSPL2 (CTD small phosphatase like 2)
- BCKDK (branched chain keto acid dehydrogenase kinase)
- PPM1J (protein phosphatase, Mg2+/Mn2+ dependent 1J)
- PPM1G (protein phosphatase, Mg2+/Mn2+ dependent 1G)
- PPP1CC (protein phosphatase 1 catalytic subunit gamma)
- CTDSPL (CTD small phosphatase like)
- SSU72 (SSU72 homolog, RNA polymerase II CTD phosphatase)
- SSU72L2 (SSU72 like 2)
- PTEN (phosphatase and tensin homolog)
- PPP3CA (protein phosphatase 3 catalytic subunit alpha)
- EPM2A (EPM2A glucan phosphatase, laforin)
- CTDP1 (CTD phosphatase 1)
- PPP1CA (protein phosphatase 1 catalytic subunit alpha)
- PPM1M (protein phosphatase, Mg2+/Mn2+ dependent 1M)
- PPM1B (protein phosphatase, Mg2+/Mn2+ dependent 1B)
- MYH6 (myosin heavy chain 6)
- PPM1D (protein phosphatase, Mg2+/Mn2+ dependent 1D)
- MYH8 (myosin heavy chain 8)
- CDC14A (cell division cycle 14A)
- PPM1A (protein phosphatase, Mg2+/Mn2+ dependent 1A)
- PPP3R1 (protein phosphatase 3 regulatory subunit B, alpha)
- PPEF1 (protein phosphatase with EF-hand domain 1)
- CTDSP2 (CTD small phosphatase 2)
- PHLPP1 (PH domain and leucine rich repeat protein phosphatase 1)
- PPP1R3C (protein phosphatase 1 regulatory subunit 3C)
- MTMR6 (myotubularin related protein 6)
- PP2D1 (protein phosphatase 2C like domain containing 1)
- SSU72L6 (SSU72 like 6)
- PPP5C (protein phosphatase 5 catalytic subunit)
- PPP3CC (protein phosphatase 3 catalytic subunit gamma)
- UBLCP1 (ubiquitin like domain containing CTD phosphatase 1)
- PPP6C (protein phosphatase 6 catalytic subunit)
- PDP1 (pyruvate dehydrogenase phosphatase catalytic subunit 1)
- PPP1R3D (protein phosphatase 1 regulatory subunit 3D)
- PPTC7 (protein phosphatase targeting COQ7)
- TAB1 (TGF-beta activated kinase 1 (MAP3K7) binding protein 1)
- DUSP1 (dual specificity phosphatase 1)
- SSU72L3 (SSU72 like 3)
- PPP1CB (protein phosphatase 1 catalytic subunit beta)
- PPM1N (protein phosphatase, Mg2+/Mn2+ dependent 1N (putative))
- PPP3CB (protein phosphatase 3 catalytic subunit beta)
- PPEF2 (protein phosphatase with EF-hand domain 2)
- SSU72L1 (SSU72 like 1)
- PPM1F (protein phosphatase, Mg2+/Mn2+ dependent 1F)
- PPA1 (inorganic pyrophosphatase 1)
- RPAP2 (RNA polymerase II associated protein 2)
- PPP2CA (protein phosphatase 2 catalytic subunit alpha)
- PPP4C (protein phosphatase 4 catalytic subunit)
- CAMK2G (calcium/calmodulin dependent protein kinase II gamma)
- ILKAP (ILK associated serine/threonine phosphatase)
- PPM1H (protein phosphatase, Mg2+/Mn2+ dependent 1H)
- SSU72L5 (SSU72 like 5)
- PDP2 (pyruvate dehydrogenase phosphatase catalytic subunit 2)
- PGAM5 (PGAM family member 5, mitochondrial serine/threonine protein phosphatase)
- PPM1L (protein phosphatase, Mg2+/Mn2+ dependent 1L)
- PPP2CB (protein phosphatase 2 catalytic subunit beta)
- CTDSP1 (CTD small phosphatase 1)
- CDKN3 (cyclin dependent kinase inhibitor 3)
